# neuron to neuron synapse

Organism: Sus scrofa
Source: Gene Ontology annotations
Aspect: cellular component
Evidence codes: IEA electronic annotation

A synapse in which pre and post-synaptic cells are neurons.

Genes annotated directly (2):
- ATP1B2 (ATPase Na+/K+ transporting subunit beta 2): located in, IEA
- RS1 (retinoschisin 1): located in, IEA

Further genes annotated to more specific terms (228):
ABHD17A, ABHD17B, ABHD17C, ABLIM1, ADAM10, ADAM22, ADCY1, ADCY8, ADD1, ADD2, ADGRA1, ADGRB1, ADGRB3, AKAP5, AKAP7, ANP32E, ARHGAP32, ARHGAP33, ARHGAP44, ARHGEF2, ARHGEF9, ATP1A1, ATP2B2, BAALC, BACE1,
BCR, BNIP3, BSN, C1QL1, C1QL2, C1QL3, CACNA1C, CACNG2, CACNG3, CACNG4, CACNG5, CACNG7, CACNG8, CAMK2A, CAMK2B, CAMK2D, CAMK2G, CAMK2N1, CAP2, CAPZB, CASP3, CLSTN2, CLSTN3, CNKSR2, COMT,
CRHR1, CRTAC1, CTNNB1, CTNND2, DAGLA, DAPK1, DBNL, DCC, DISC1, DLG1, DLG2, DLG5, DMTN, DNAJC6, DNM2, DNM3, DPYSL2, DROSHA, DTNBP1, DVL1, EEF2K, EGLN1, EIF3A, ELFN1, ELFN2,
EPHB2, EPS8, ERBB4, ERBIN, FAM81A, FBXO45, FGF22, FYN, GOPC, GPER1, GPHN, GPR158, GRIA1, GRIA3, GRIA4, GRID1, GRID2, GRID2IP, GRIK2, GRIK3, GRIK5, GRIN1, GRIN2A, GRIN2B, GRIN2C,
GRIN2D, GRIN3A, GRIN3B, GRM1, GRM3, GRM5, GSG1L, HOMER1, HOMER2, HOMER3, IGSF21, IGSF9B, INPP4A, INSYN1, IQSEC1, IQSEC2, IQSEC3, ITGB1, ITPR1, LIN7A, LIN7B, LIN7C, LINGO2, LNX1, LRFN1,
LRFN2, LRFN5, LRRC4, LRRC4B, LRRC4C, LRRC7, LRRTM3, MAP1A, MAP1B, MAP2, MAPK8IP2, MECP2, MGLL, MIB1, MKLN1, MPDZ, MPP2, MYO6, NCS1, NEGR1, NETO1, NETO2, NEURL1, NGFR, NOS1,
NOTCH1, NPTN, NTM, NTRK2, OPCML, P2RX3, PAK2, PAK6, PATJ, PDYN, PICK1, PLEKHA5, PLEKHN1, PLPPR4, PLXNA4, PLXNC1, PPP1R9B, PRICKLE1, PRKAR1B, PRKCG, PRR7, PSD, PTEN, PTK2B, PTPRF,
PTPRO, RGS14, RGS7BP, RGS9, RNF112, ROBO2, RPL38, RPL6, RPL7, RPLP0, RPS13, RPS14, RPS18, RTN2, RTN4, SAMD14, SCRIB, SEMA4B, SEMA4C, SH2D5, SHANK1, SHANK2, SHISA7, SHISA8, SHISA9,
SIGMAR1, SLC8A3, SLITRK1, SLITRK3, SLITRK5, SORCS2, SORCS3, SPTBN1, SRCIN1, SRGAP2, SYN2, SYN3, SYNDIG1, SYNGAP1, SYT12, SYT9, TANC1, TMEM108, TMEM240, TRAPPC4, TSC2, UBE3B, USP50, USP8, VANGL2,
VHL, YWHAH, YWHAZ

Identifier: GO:0098984
Parent terms: is a synapse
Child terms with annotated genes: asymmetric synapse (216); symmetric synapse (1); hippocampal mossy fiber to CA3 synapse (18)
